ripoptosome assembly involved in necroptotic process
Bos taurus, Gene Ontology annotations

The aggregation, arrangement and bonding together of ripoptosome components leading to a necroptotic process.

Identifier: GO:1901026
Parent terms: is a ripoptosome assembly; part of necroptotic process
Aspect: biological process
Evidence codes: IEA electronic annotation

Genes annotated directly (2):
- RIPK1 (receptor interacting serine/threonine kinase 1): involved in, IEA
- RIPK3 (receptor interacting serine/threonine kinase 3): involved in, IEA
